Organism: Mus musculus
Source: ChIP-Atlas target genes
Method: ChIP-seq peaks within 1 kb of the transcription start site, averaged over public experiments; at most 1,000 genes are listed

Genes ranked by mean peak score (1000):
H4f16, H3c15, H3c14, H2ac19, H2ac18, H3c6, H4c3, H4c11, H2bc6, H4c14, H1f4, H1f2, H2bc18, Asmt, H1f3, H2bc21, H2ac21, H2ac20, Zc3h10, H3c7, Rpl41, H4c4, Dapk3, H4c17, Dnajb14,
H4c8, H3c13, Klf7, H2bc4, H2ac6, H3c3, Sumf2, H4c18, Tmsb10, Polg2, Amdhd2, H4c12, H4c6, H2bc24, H2bc23, H2ac24, H2ac23, Scamp3, H1f5, Ppp1r10, H3c2, H3c10, H3c11, H4c9, Sspn,
H4c1, B3galt4, Pex39, Chmp2a, H2bc9, Gramd2a, Snapc5, Scrib, H3c1, Nat10, D8Ertd738e, H2bc8, H2ac8, Rpl3, H3f3b, H2bc12, H2ac12, Slc3a2, Sp1, Lmln, H2bc13, H2ac13, Zbtb37, H2ax, Znfx1,
Rpl36, H2bc15, H2ac15, Actb, Ier3, H3c8, Oasl1, 1810009A15Rik, H2ac4, Rrp36, Ftl1, Scfd1, H2bc3, Eef1a1, Eif4a1, H3c4, Hspa8, Flot1, Ccdc97, Zfp672, Matr3, Cdk12, Ddah2, H2bc22, H2ac22,
Atf4, H2ac25, Bbs2, H4c2, Eif1, Ppia, Epn1, Pygo2, Eci1, Psen1, Ints6, H2bc11, H2ac11, Trmt10a, Mttp, Dynlt2a2, Dynlt2a3, Hnrnpa1, Cbx5, Tcte3, Fam89b, Paip2, Mrps18b, Atat1, Amn1,
Ermardl1, Slc5a5, Gabarap, Klf6, Nabp1, Nras, Srsf7, Zc3h6, Gadd45g, Zfp706, Ddx5, Dars1, Smim10l1, Lrif1, Tusc2, Spmap1, Kmt2e, Srsf5, Ier2, Gcn1, Ubc, Rpl10a, Hax1, H1f1, Drc8,
Traf7, Mat2a, Ermardl2, Rnf225, Mmaa, H1f0, Exosc6, Thumpd3, Fus, Polr3e, Trmo, Ddit4, Vim, Ubb, Cited2, H2bc1, H2ac1, Spag9, Nop2, Fam174c, Sp3, Prdx1, Gtf2a1, Npm3, Ttc32,
Cep95, Ufsp1, Tmco6, Tmem209, Ssmem1, Rpl23, Pofut4, AI413582, Npm1, Tmf1, Hnrnpa2b1, Cbx3, Zfp866, Zbtb11, Thoc6, Tsc22d1, Id3, Cap1, Timm21, Fbxo15, Rbm39, Gcat, Kat7, H2bc14, Secisbp2,
Tektip1, Hcfc1r1, Kpnb1, Rps14, Nr1d2, Rps20, Gsto2, Gpx1, Usp53, Ints3, Bacc1, Hnrnph1, Ermard, Xpnpep3, St13, Hspa9, Tmem179b, Nucleolin, Rad23a, Adprh, Elmo3, Tmsb4x, Sp2, Cox18, Rsrp1,
Birc2, Smg5, Napepld, Tuba1b, Hmga1b, Hmga1, Zc3h4, Zfp869, Slc25a39, Actg1, Dyrk1b, C87436, Alkbh7, Sirt7, Thoc5, Srsf3, Rps11, Usp38, Atg10, Lbh, Hexim2, Hsd17b8, Ppm1g, Gapdh, Tmem230,
Tbc1d7, Cyb5r1, Ssbp1, Zfp36l2, Timmdc1, Pgk1, Impdh2, Id1, Ppcdc, Ganab, Sde2, Rfesd, Map2k2, Fis1, Slc39a10, Tnfrsf12a, Apc2, Mrpl53, Rpl6, Rbx1, Ddx3x, Crem, Nfyc, Maz, BC031181,
Cdh24, Rpl5, Naprt, Praf2, Tomt, Lamtor1, Alg14, Foxred2, Dph7, Camk2d, Gpr19, Rpl10, Amotl2, Setd5, S100a6, Rhob, Pih1d1, Aldh16a1, Hnrnpf, Rpl15, Nkiras1, Fth1, Fau, Lrrc28, Dctn4,
Slc39a4, Gpn2, Ccn2, Tmpo, Huwe1, Letm2, Sco2, Rpl12, Lrsam1, Pmf1, BC029722, Wbp11, BC049715, Kti12, Mtfr2, Zfp143, Hsp90ab1, Bclaf1, Rps12, Rpl13, Cox20, Mtf2, Maml1, Luc7l2, Kdm5a,
Dhx9, Bola1, Rps9, Hmces, Edc4, Junb, Tssc4, Anln, Matcap2, Tra2b, Rnpc3, Mettl21a, Ino80c, Rps15, Erdr1x, Birc5, Csde1, Chtop, Trdmt1, Rex1bd, Vars2, Taf1d, Bkgd, Gatb, Fubp1,
Dnajb4, Gtf2a2, Purb, Dele1, Sra1, BC003965, Tex14, Rad51c, Zfp341, Mak16, Ankrd1, Irf2bp2, Zfp1, Rack1, Ywhae, Mpv17, Zwilch, Rpl4, Epc1, Atp5mc2, Hnrnpm, Oard1, Nfya, Pip4k2b, Ing4,
Fyco1, Acbd5, Wdr27, 1600012H06Rik, Rpl19, Orai3, Nuak1, Dusp1, Rprd2, Msh4, Pdf, Tceanc, S100a11, Hipk1, Chrnb1, Cirbp, Rfx3, Cbr4, Zfp963, Slc25a22, Rps27rt, Rab13, Slc38a2, Pcif1, Hsp90aa1,
Fbxw9, Unk, Snx14, Neurl4, 2810408A11Rik, Sugct, Mplkip, Tpm1, Rogdi, Myh9, Atp5f1e, Snrpg, Ptma, Nop58, Ccdc171, Dtwd2, Hnrnpa0, Ifrd1, Rpl18a, Prkag1, Gabpb2, Cct4, Rpl37, Rmi1, Hnrnpk,
Ash2l, Zfp119a, Rps4x, Ints12, Gstcd, Uspl1, Rpl8, Ier5, Tlcd1, Ccdc62, Pole4, AW549877, Ppm1a, Scd2, Cetn3, Slf2, Tbc1d5, Rps2, Gfpt1, Zfp113, E2f3, Sqstm1, Rps21, Zfp119b, Ddx17,
Elp6, Iws1, Traip, Pcbp1, Dnaja1, Zfp94, Ndrg1, Rpl11, Rplp0, Cdkn1a, Trmt44, Gadd45a, Trmt11, Stag1, Rgl2, Rps23, Man2c1, Mterf1b, Tuba1a, Itfg2, Zfp207, Eno1, Vdac1, Pgap3, Tef,
Atp6v1g1, Rusc1, Dhps, Ppih, Cltc, Hnrnpa3, 1110004F10Rik, Hyls1, Zfp13, Ube2d3, Rps15a, Mrpl12, Zfp236, Rbm4b, Pradc1, Pkm, Cct7, Fn1, Ccn1, Rpl34-ps1, Rpl34, Pacs2, Sfpq, Bbs10, Zfp91,
Lpxn, Cep41, Rps10, Pabpc1, Vps25, Hspa1b, Phlda1, Hnrnpc, Morf4l1, Eif4b, Slc12a6, Polr2a, Iba57, Gtf2b, Elk4, Gmeb2, Pnpla6, Ldha, Cnbp, Acta2, Clk1, Zzz3, Rpl7a, Med22, Rps7,
Mrpl33, Cd44, Usf2, Taf13, Zfp384, Rbm3, Rbm22, Cand1, Kctd5, Spag7, Rpl36a, Tab1, Rps27a, Pdss2, Ctdp1, Clhc1, Son, Rpl9, Lias, Gart, Sack1e, Sf3b4, Mt2, Zfp959, Epha2,
Fam227b, Dtwd1, Eif3a, Txnl1, Tuba1c, Ints2, Tdrd3, Mt1, Ogt, Trmt112, Prdx5, Asb5, Pnisr, Gtf2ird2, Mtif2, Cd2bp2, Rps26, Puf60, Rpl22l1, Rnf32, Rps29, Clec2d, Ahnak, Topors, Tzmp1,
Hnrnpdl, Rpl26, Ddx39b, Col11a2, Zfp335, Vcl, Odad4, Stn1, Ociad1, Faap100, Tom1, Lactb2, Cct2, Stard3, Prcc, Zfat, Eef2, Ankfy1, Serbp1, Dqx1, Calm1, Dvl2, Stmp1, Rock2, Actr3,
Clcn4, Gmip, Rdh14, Oga, Kansl1l, Raf1, Poli, Rpl21, Pccb, Sppl2a, Phf14, Rps3a1, Mien1, Fancc, Golga1, Zfp62, Klhl24, Phtf1, Lyplal1, Oxsm, Ccdc85b, Iffo1, Azin1, Jade1, Adnp,
Nfatc3, Mrps28, Mnt, Uckl1, Arl2bp, Aspscr1, H2ac10, Trim59, Slc5a6, Bud13, Atraid, Akap1, Ube2g2, Snrnp70, Srsf2, Pcbp2, Mfsd11, Dguok, Ndst1, Mpp7, Rpl32, Gadd45b, Chrac1, Akap8, Rpl24,
Rnf4, Rhbdd1, Immt, Ercc6l2, Txnl4a, Sft2d3, Rps6, Rpl17, Naa12, Rpl27a, Nprl3, Naca, Myg1, Tbrg4, Rbm14, Nol10, Gm21992, Cipc, Rpl27, Amacr, Lsm4, Fam13b, Slc35e2, Hemk2, Txnip,
Naxe, Rtn4, Gpaa1, Ptrhd1, Cenpo, Zfp438, Schip1, Mtg1, Hes1, Med28, Herpud1, Cnn3, Btg2, Sil1, Qtman, Sfi1, Rpf1, Swi5, Golga2, Hes6, Ccnl2, BC005537, Mterf1a, Ccnb1ip1, Pold1,
Mettl8, Hlcs, Dcaf17, Ubac2, Wsb1, Rps19, Gpatch2l, Larp4, Csnk1a1, Hspa5, Ppp2r5e, Chchd5, Ubald1, Tarbp2, Hmgb2, Atf1, Inpp5e, Hexim1, Donson, Fut8, Zfp507, Sart1, Zfp53, Tmco1, Cfl1,
Lgals3, Tmem79, Gprc5a, Smim30, Usp21, Dtd2, Usp48, Adat1, Prcd, Txn1, Unc13d, Tcp1, Psph, Mrpl18, Hsph1, Fancl, Cct6a, Zfp407, Bloc1s6, Dido1, Slc35f5, Stx5a, Abcc10, Tex54, Rsph3a,
Leng8, Tmem19, Emc7, Rps24, Cnot8, Cep63, Anapc13, Rabgef1, Eif3d, Coq3, Trappc2b, Nol7, Washc3, Nufip2, Upf3a, Cpt1c, Vps28, Stk11ip, Bcl7b, Snrpe, Spart, S100a10, Urgcp, Rps13, Ciart,
Tubb4b, Sf3b1, Rab10, Cisd3, Rpp21, Anapc5, H2bc7, H2ac7, C330018D20Rik, Psap, Krcc1, Coq7, Psma6, Usp19, Jun, Ccdc91, Aasdh, Plk2, Nsrp1, Lasp1, Ankrd37, Sap130, Hdhd2, Zfp202, Luc7l,
Tbpl1, H2az1, Zfp82, Tpk1, Zfp397, Chmp3, Calm2, Tex22, Smndc1, Fbxo22, Fbxw2, Atxn2l, Rplp1, Tnpo2, Paxip1, Wwp2, Nek4, Hspa4, Rft1, Dclre1b, Cfap69, Ap4b1, Ivns1abp, Insig1, Eml6,
Rpl22, Gclm, Sgk1, Sphk2, Timp3, Slc25a3, Ctbp1, Tia1, Qtgal, Rhbdd3, Pfn1, Gale, Ewsr1, Slx9, Tmem39a, Prrt2, Thbs1, Pkmyt1, Lgals1, Srsf10, Mtg2, Rbm5, Anapc15, Tpm3, Tmbim6,
Btg1, Rbks, Babam2, Pik3r3, Zfp617, Rpl30, Tagln2, Gpatch8, Cox7c, Chek1, Canx, Spop, Sf3b3, Dglucy, Cog4, Tvp23b, Tedc2, Rab11b, Msra, Txnrd1, Srsf6, Arf6, Zfp36l1, Tmed10, Slc29a2,
Mrm1, Zscan12, Pym1, Srcap, Ptbp1, Lamtor3, Pla2g6, Gatad2b, Usp42, Tnrc6b, Emp1, Tefm, Ebag9, Tlcd2, Taok2, Sdc4, Eif4g2, Prr7, Inpp5k, Exoc3, Rwdd2a, Pgm3, Pyroxd1, Creb3l2, Bhlhe41,
Rbm15, Rab33b, Flna, Mysm1, Lnpep, Usp8, Orc5, Lrrc61, Stip1, Serinc1, Sh3glb1, Ppp2r1a, Pcf11, Micu3, 3110040N11Rik, Fnbp4, Vapa, Plscr3, Cdc42, Zfp668, Zfp646, Nolc1, Nfkbil1, Myl12a, Det1,
Atp6v1g2, Rbm15b, Pdlim5, Tubgcp6, Nsun3, Necab2, Zfp637, Ccdc15, Supt16, Pabir1, Cop1, Slc72a1, Zfp219, Kat8, Sfxn3, Selenoh, S100a3, Stx16, Fscn1, Arl6ip1, Psmg1, Pan2, Chchd2, Sik1, Uri1,
Snrpb, Nt5c2, Tor1a, Nfkbiz, Cct8, Nfe2l2, Kctd20, Flcn, Acp6, Nubp1, Gzmm, Rpsa, Pigg, Entrep3, Xrn2, Tmem138, Rilp, Hdac4, Cyb561a3, Tob1, Thap1, Rpl35a, Iqcg, Fntb, Lmna,
Yeats4, Sox4, Nr2c2ap, Zbtb6, Akap7, Parva, Nudt9, Zkscan8, Cox17, Ccm2, Arf1, Zfp710, Wdr90, Rpl7, Ptgr2, Ascc1, Anapc16, Supv3l1, Prpf38b, Wdr35, Qrich1, Pnrc2, Kctd18, Fdft1, Kmt5b

Factor: Supt6 (SPT6, histone chaperone and transcription elongation factor)
